core promoter binding (GO:0001047)
Caenorhabditis elegans, WormEnrichr library Coexpression Predicted GO Molecular Function 2018

Set type: genes predicted for the term from their co-expression with genes already linked to it

Genes (96):
abi-1, aka-1, ani-1, B0207.6, brc-1, C27D9.1, cdc-7, ced-3, ced-9, cgh-1, chk-1, chs-1, clk-2, cpar-1, cpb-3, cye-1, cyk-4, daz-1, dna-2, dog-1, drsh-1, dscc-1, ekl-4, exo-3, F40F8.11,
F52C6.3, F56D2.2, fcd-2, fsn-1, gla-3, gld-1, gld-3, glp-1, gtbp-1, hat-1, him-1, hop-1, icp-1, ima-1, ima-2, K12D12.5, kca-1, klp-19, marc-3, mcm-10, mei-2, mes-4, mex-1, mre-11, msh-6,
mut-7, nfx-1, nmy-2, npp-14, npp-9, nse-1, orc-1, parp-1, pig-1, plk-1, pola-1, pold-1, pri-1, puf-3, puf-6, puf-8, rad-51, rae-1, rcor-1, rfc-3, rga-3, rme-2, rnp-8, rpb-3, rskn-1,
rtel-1, scc-1, scc-3, sel-5, sep-1, smgl-2, snpc-1.2, T24C4.5, tag-296, tbcd-1, tim-1, tpxl-1, unc-59, W04B5.5, wago-1, wee-1.3, wrn-1, xpa-1, xpf-1, Y57A10A.31, zipt-7.1
